# TG(22:5(7Z,10Z,13Z,16Z,19Z)/20:1(11Z)/22:5(7Z,10Z,13Z,16Z,19Z))

Organism: Homo sapiens
Source: Harmonizome dataset HMDB Metabolites of Enzymes
Set type: metabolite
Association: protein-metabolite associations by manual literature curation
Measurement: association by literature curation

Genes (34):
LIPE PNPLA4 APOE MGLL LPL PNLIP P4HB APOA1 MOGAT3 APOB APOA5 PLB1 CPT1A PNLIPRP2 LIPC CPT2 MTTP APOC3 CEL PNPLA3 LIPG MOGAT1 MOGAT2 CD36 DGAT2
LIPA DGAT1 CETP LIPF APOA4 PNLIPRP1 CES1 CPT1B SLC27A1

Link: http://www.hmdb.ca/metabolites/HMDB55837
